# Dysharmonic delayed bone age

Organism: Homo sapiens
Source: Human Phenotype Ontology gene annotations

A type of dysharmonic skeletal maturation in which there is a delay in skeletal maturation whose degree differs markedly in different bones.

Genes with this phenotype in their diseases (1):
- CENPT (centromere protein T): short stature and microcephaly with genital anomalies (OMIM:618702, 2/2)

Identifier: HP:0005832
Parent terms: is a Delayed skeletal maturation; is a Dysharmonic skeletal maturation
